HNF1B
Homo sapiens, Harmonizome dataset Pathway Commons Protein-Protein Interactions

HNF1 homeobox B. This gene encodes a member of the homeodomain-containing superfamily of transcription factors. The protein binds to DNA as either a homodimer, or a heterodimer with the related protein hepatocyte nuclear factor 1-alpha. The gene has been shown to function in nephron development, and regulates development of the embryonic pancreas. Mutations in this gene result in renal cysts and diabetes syndrome and noninsulin-dependent diabetes mellitus, and expression of this gene is altered in some types of cancer. Multiple transcript variants encoding different isoforms have been found for this gene.[provided by RefSeq, Sep 2009] (NCBI Entrez Gene Database, 6928)

Link: http://www.ncbi.nlm.nih.gov/gene/6928
Set type: interacting protein
Association: protein-protein associations from low-throughput or high-throughput protein-protein interaction data
Measurement: association by data aggregation

Genes (7):
HNF4A, CREBBP, PCBD1, H3C2, ATF1, HNF1A, CREB1
